Organism: Homo sapiens
Source: Enrichr library Virus-Host PPI P-HIPSTer 2020
Set type: human proteins that interact, or are predicted to interact, with a virus or viral protein
Resource: http://phipster.org/

Genes (11):
DYNLL2 STAT1 DNAL4 CDK2 GSK3B STAT3 GRB2 CTNNB1 DYNLL1 BRCA1 SRC

Set: Lyssavirus Ozernoe phosphoprotein (gene: P)
